KIF5B (Homo sapiens): relations recorded in curated interaction databases

KIF5B interacts with ABCE1 (BioGRID) [PMID 25659154]; ACACA (BioGRID) [PMID 22863883]; ADRM1 (BioGRID) [PMID 35831314]; AHCY (IntAct) [PMID 28877994]; AP1G2 (BioGRID) [PMID 35831314]; APC (IntAct/BioGRID) [PMID 20936779]; ARF6 (IntAct) [PMID 17353931]; ARHGAP24 (BioGRID) [PMID 36168627]; ARMC5 (BioGRID) [PMID 35687106]; ASAH1 (BioGRID) [PMID 35831314]; ASF1B (BioGRID) [PMID 35831314]; ASH2L (BioGRID) [PMID 35831314]; AURKB (IntAct/BioGRID) [PMID 23443559, 32707033]; AZIN1 (IntAct/BioGRID) [PMID 26186194, 28514442, 33961781]; BAG4 (IntAct/BioGRID) [PMID 32296183]; BAP1 (BioGRID) [PMID 35446349]; BCAR3 (IntAct) [PMID 17353931]; BIRC3 (BioGRID) [PMID 30948266]; BMI1 (IntAct/BioGRID) [PMID 34316702]; BRCA1 (BioGRID) [PMID 26831064]; BRD4 (BioGRID) [PMID 31239290]; BRK1 (BioGRID) [PMID 33961781]; BZW1 (BioGRID) [PMID 35831314]; CAPZA1 (BioGRID) [PMID 35831314]; CAPZB (BioGRID) [PMID 35831314].
KIF5B interacts with CARM1 (BioGRID) [PMID 35831314]; CASK (IntAct/BioGRID) [PMID 32707033]; CAST (BioGRID) [PMID 22863883]; CCDC136 (BioGRID) [PMID 32296183]; CCDC6 (BioGRID) [PMID 35831314]; CCNF (BioGRID) [PMID 36114006]; CCT8 (BioGRID) [PMID 35831314]; CD274 (BioGRID) [PMID 36376293]; CDC5L (IntAct/BioGRID) [PMID 17043677, 31413325]; CDH1 (BioGRID) [PMID 25468996]; CDK9 (BioGRID) [PMID 26209609]; CDR2 (IntAct/BioGRID) [PMID 32296183]; CEP135 (IntAct) [PMID 35709258]; CEP63 (IntAct) [PMID 35709258]; CFTR (IntAct/BioGRID) [PMID 17110338, 29924966, 36012204]; CHRNA9 (BioGRID) [PMID 26186194]; CLSTN1 (BioGRID) [PMID 33961781]; COG6 (IntAct/BioGRID) [PMID 28514442, 33961781]; COPE (BioGRID) [PMID 22863883, 27684187]; COPS5 (BioGRID) [PMID 22863883]; CPSF6 (BioGRID) [PMID 35831314]; CSAG1 (IntAct) [PMID 32761762]; CSAG2 (IntAct) [PMID 32761762]; CSAG3 (IntAct) [PMID 32761762]; CSDE1 (BioGRID) [PMID 35831314].
KIF5B interacts with CTNNB1 (BioGRID) [PMID 27684187]; CTTN (IntAct) [PMID 28877994]; CUL2 (BioGRID) [PMID 35831314]; CUL3 (BioGRID) [PMID 35563538]; CUL7 (BioGRID) [PMID 24711643]; DDB1 (BioGRID) [PMID 35831314]; DHX15 (BioGRID) [PMID 35831314]; DHX9 (BioGRID) [PMID 22939629]; DIAPH1 (BioGRID) [PMID 22863883]; DLST (IntAct/BioGRID) [PMID 29128334]; DNAJB11 (BioGRID) [PMID 35831314]; DTNB (BioGRID) [PMID 14600269]; DTNBP1 (IntAct/BioGRID) [PMID 26186194, 28514442]; DYNC1H1 (BioGRID) [PMID 35831314]; DYNC1I2 (BioGRID) [PMID 35831314]; DYNC1LI2 (BioGRID) [PMID 35831314]; ECPAS (BioGRID) [PMID 20682791]; EFTUD2 (BioGRID) [PMID 28515276]; EGLN3 (BioGRID) [PMID 26972000]; EIF4B (BioGRID) [PMID 35831314]; EIF4G1 (BioGRID) [PMID 35831314]; ELOB (BioGRID) [PMID 35831314]; ELP2 (BioGRID) [PMID 22863883]; EP300 (BioGRID) [PMID 33742100]; EPB41L1 (BioGRID) [PMID 22863883].
KIF5B interacts with ESR2 (BioGRID) [PMID 29509190]; EXOC1 (IntAct/BioGRID) [PMID 28514442, 33961781]; EXOC7 (BioGRID) [PMID 22939629]; EZH2 (BioGRID) [PMID 24457600, 36517590]; FGD5 (BioGRID) [PMID 33762435]; FHIP1A (IntAct/BioGRID) [PMID 34882091]; FHIP2A (IntAct/BioGRID) [PMID 34882091]; FHIP2B (IntAct/BioGRID) [PMID 34882091]; FHL2 (IntAct/BioGRID) [PMID 32296183]; FLNA (BioGRID) [PMID 35831314]; FMR1 (IntAct) [PMID 31413325]; FOXQ1 (IntAct/BioGRID) [PMID 25609649]; FYCO1 (IntAct/DIP/BioGRID) [PMID 20562859, 25855459]; GBF1 (BioGRID) [PMID 31519766]; GCC1 (IntAct/BioGRID) [PMID 32296183]; GEMIN5 (BioGRID) [PMID 35831314]; GFRA1 (BioGRID) [PMID 35831314]; GOLGA4 (BioGRID) [PMID 35831314]; GSK3B (IntAct/BioGRID) [PMID 21900206, 30711629]; GSPT1 (BioGRID) [PMID 35831314]; HAT1 (BioGRID) [PMID 35831314]; HDAC4 (BioGRID) [PMID 27684187]; HDLBP (BioGRID) [PMID 36244648]; HEATR6 (BioGRID) [PMID 35831314]; HEXIM1 (BioGRID) [PMID 29845934].
KIF5B interacts with HNRNPF (BioGRID) [PMID 35831314]; HOMER1 (IntAct/BioGRID) [PMID 28514442]; HOOK1 (BioGRID) [PMID 28718761, 35831314]; HOOK2 (IntAct) [PMID 34882091]; HOOK3 (BioGRID) [PMID 28718761]; HSF2BP (IntAct/BioGRID) [PMID 32296183]; HSPA1A (BioGRID) [PMID 32687490, 35831314]; HSPA1B (BioGRID) [PMID 32687490, 35831314]; HSPA2 (BioGRID) [PMID 33961781]; HSPA5 (BioGRID) [PMID 35831314]; HSPA7 (BioGRID) [PMID 32687490, 35831314]; HSPA8 (BioGRID) [PMID 27684187, 32687490]; HSPH1 (BioGRID) [PMID 35831314]; HUWE1 (BioGRID) [PMID 25147182]; HVCN1 (BioGRID) [PMID 33961781]; IFI16 (IntAct/BioGRID) [PMID 25665578]; IKBKE (IntAct) [PMID 17353931]; IKBKG (IntAct) [PMID 14743216]; IMPDH2 (BioGRID) [PMID 35831314]; INSYN1 (BioGRID) [PMID 33961781]; IPO5 (BioGRID) [PMID 35831314]; IQGAP1 (BioGRID) [PMID 35831314]; JUN (IntAct) [PMID 25609649]; KDM1A (BioGRID) [PMID 22939629]; KDM6B (BioGRID) [PMID 30224337].
KIF5B interacts with KIDINS220 (IntAct/BioGRID) [PMID 26496610]; KIF14 (BioGRID) [PMID 31586073]; KIF1A (BioGRID) [PMID 26344197]; KIF5A (BioGRID/HPRD) [PMID 9624122, 10964943, 35271311]; KIF5C (BioGRID) [PMID 9624122]; KLC1 (IntAct/BioGRID/HPRD) [PMID 9624122, 10491391, 12475239, 16760430, 22863883, 22939629 and 6 more]; KLC2 (IntAct/BioGRID/HPRD) [PMID 9624122, 10491391, 22863883, 22939629, 26344197, 26496610 and 1 more]; KLC3 (IntAct/BioGRID/HPRD) [PMID 9624122, 10491391, 26496610, 33961781, 35271311]; KLC4 (IntAct/BioGRID) [PMID 22939629, 26344197, 26496610, 35271311]; KPTN (IntAct/BioGRID) [PMID 26186194, 28514442, 33961781]; KTN1 (HPRD) [PMID 10913441]; L1TD1 (IntAct/BioGRID) [PMID 26496610]; LARP1 (BioGRID) [PMID 35831314]; LBX1 (IntAct/BioGRID) [PMID 32296183]; LMBR1L (BioGRID) [PMID 31073040]; LMTK2 (IntAct/BioGRID) [PMID 35384245]; LRPPRC (BioGRID) [PMID 35831314]; LSM2 (BioGRID) [PMID 26344197]; MAP4 (BioGRID) [PMID 35831314]; MAP7D2 (IntAct/BioGRID) [PMID 28514442, 33961781]; MAPT (IntAct) [PMID 35063084]; MARK2 (IntAct/BioGRID) [PMID 19615732]; MCCC1 (BioGRID) [PMID 22939629]; MCM3 (BioGRID) [PMID 35831314]; MCMBP (BioGRID) [PMID 35831314].
KIF5B interacts with MED4 (IntAct/BioGRID) [PMID 25281560]; MEOX2 (BioGRID) [PMID 32296183]; MEPCE (BioGRID) [PMID 17643375]; METTL14 (BioGRID) [PMID 36597993]; MOB3C (BioGRID) [PMID 37536630]; MRE11 (BioGRID) [PMID 35831314]; MYC (BioGRID) [PMID 29467282]; MYCL (IntAct/BioGRID) [PMID 28514442, 33961781]; MYH9 (BioGRID) [PMID 35831314]; MYL12A (BioGRID) [PMID 35831314]; MYLK4 (IntAct/BioGRID) [PMID 32707033]; MYO5A (BioGRID) [PMID 21349835]; NAA40 (BioGRID) [PMID 33916271, 35271311]; NAPA (IntAct) [PMID 28877994]; NAPG (IntAct) [PMID 28877994]; NCOA2 (HPRD) [PMID 11986669]; NCOR1 (IntAct/BioGRID) [PMID 26496610]; NDRG1 (IntAct/BioGRID/HPRD) [PMID 17220478]; NEK7 (IntAct/BioGRID) [PMID 32707033]; NEURL4 (IntAct) [PMID 29426014]; NFKB1 (BioGRID) [PMID 35831314]; NHS (IntAct/BioGRID) [PMID 26496610]; NME2 (IntAct/BioGRID) [PMID 17353931]; NPEPPS (BioGRID) [PMID 33961781]; NRBP1 (BioGRID) [PMID 35831314].
KIF5B interacts with NTRK1 (BioGRID) [PMID 25921289]; NUAK1 (IntAct/BioGRID) [PMID 32707033]; NUDCD1 (BioGRID) [PMID 35831314]; NUP43 (IntAct/BioGRID) [PMID 26186194, 28514442, 33961781]; NUP50 (BioGRID) [PMID 22863883]; NUP62 (BioGRID) [PMID 33961781]; OGA (BioGRID) [PMID 35831314]; OGT (IntAct/BioGRID) [PMID 26496610]; OTUB1 (BioGRID) [PMID 35831314]; PABPC1 (BioGRID) [PMID 35831314]; PALM2AKAP2 (BioGRID) [PMID 22863883]; PARD6B (BioGRID) [PMID 35831314]; PBK (BioGRID) [PMID 35831314]; PCBD1 (IntAct) [PMID 20195357]; PCBP1 (BioGRID) [PMID 35102251]; PDHA1 (BioGRID) [PMID 35831314]; PDLIM5 (BioGRID) [PMID 35831314]; PFN2 (BioGRID) [PMID 35831314]; PHGDH (IntAct) [PMID 28877994]; PHLPP1 (BioGRID) [PMID 33397691]; PIK3R1 (BioGRID) [PMID 26839216]; PLEKHA4 (BioGRID) [PMID 31091453]; PLEKHA7 (IntAct) [PMID 28877994]; PLEKHM2 (BIND) [PMID 15905402]; PML (BioGRID) [PMID 34795231].
KIF5B interacts with POLR2G (IntAct/BioGRID) [PMID 32296183]; POMK (IntAct/BioGRID) [PMID 32707033]; POU1F1 (IntAct/BioGRID) [PMID 26496610]; POU6F2 (IntAct/BioGRID) [PMID 32296183]; PPIB (IntAct/BioGRID) [PMID 30021884]; PPP1CB (BioGRID) [PMID 35831314]; PPP2R1A (BioGRID) [PMID 35831314]; PPP4R3B (BioGRID) [PMID 22863883]; PRKAB1 (IntAct) [PMID 17353931]; PRKAR1B (IntAct/BioGRID) [PMID 32296183]; PRKAR2A (BioGRID) [PMID 35831314]; PRKAR2B (IntAct/BioGRID) [PMID 25416956, 32296183]; PRKCA (BioGRID) [PMID 35831314]; PRKCI (BioGRID) [PMID 35831314]; PRKCZ (IntAct/BioGRID) [PMID 32707033]; PRKN (BioGRID) [PMID 35256949, 35509820]; PRMT1 (BioGRID) [PMID 34728620]; PRMT5 (BioGRID) [PMID 35831314]; PRPF19 (BioGRID) [PMID 35831314]; PRPF4 (BioGRID) [PMID 35831314]; PRPS2 (BioGRID) [PMID 33961781]; PSMA2 (BioGRID) [PMID 22863883]; PSMA4 (BioGRID) [PMID 22863883]; PSMA5 (BioGRID) [PMID 22863883]; PSMB3 (BioGRID) [PMID 22863883].
KIF5B interacts with PSMB4 (BioGRID) [PMID 22863883]; PSMB5 (BioGRID) [PMID 22863883]; PSMB6 (BioGRID) [PMID 22863883]; PSMB7 (BioGRID) [PMID 22863883, 35831314]; PSMC2 (BioGRID) [PMID 35831314]; PSMC3 (BioGRID) [PMID 35831314]; PSMC5 (BioGRID) [PMID 35831314]; PSMC6 (BioGRID) [PMID 35831314]; PSMD1 (BioGRID) [PMID 35831314]; PSMD10 (BioGRID) [PMID 35831314]; PSMD11 (BioGRID) [PMID 35831314]; PSMD12 (BioGRID) [PMID 35831314]; PSMD13 (BioGRID) [PMID 35831314]; PSMD14 (BioGRID) [PMID 35831314]; PSMD2 (BioGRID) [PMID 35831314]; PSMD3 (BioGRID) [PMID 35831314]; PSMD4 (BioGRID) [PMID 35831314]; PSMD6 (BioGRID) [PMID 35831314]; PSMD7 (BioGRID) [PMID 35831314]; PSME1 (BioGRID) [PMID 22863883]; PTPN1 (BioGRID) [PMID 35831314]; PTPN23 (BioGRID) [PMID 22863883]; PYHIN1 (BioGRID) [PMID 25665578]; RAB11A (BioGRID) [PMID 37232246]; RABGAP1 (BioGRID) [PMID 22863883].
KIF5B interacts with RAD50 (BioGRID) [PMID 35831314]; RANBP2 (IntAct/BioGRID) [PMID 17887960, 19305391]; RAPGEF2 (IntAct/BioGRID) [PMID 20936779]; RFFL (BioGRID) [PMID 30659120]; RNF168 (BioGRID) [PMID 22939629]; RNF20 (BioGRID) [PMID 22863883]; RNF7 (BioGRID) [PMID 35831314]; RNH1 (BioGRID) [PMID 35831314]; RO60 (BioGRID) [PMID 35831314]; RPAP3 (BioGRID) [PMID 35831314]; RPN1 (IntAct) [PMID 28877994]; RPRD1B (IntAct) [PMID 28877994]; RPS10 (BioGRID) [PMID 35831314]; RPS20 (BioGRID) [PMID 35831314]; RPS6KB2 (BioGRID) [PMID 25324306]; RPSA (IntAct) [PMID 28877994]; RRBP1 (IntAct/HPRD) [PMID 15184079, 28877994]; RSPRY1 (IntAct) [PMID 28877994]; RUSC1 (IntAct) [PMID 22404429]; RUSC2 (BioGRID) [PMID 34432492]; RUVBL2 (BioGRID) [PMID 35831314]; S100A2 (BioGRID) [PMID 33961781, 35831314]; SAFB (IntAct) [PMID 28877994]; SCGN (BioGRID) [PMID 21528130]; SDC4 (IntAct) [PMID 28877994].
KIF5B interacts with SEC13 (IntAct) [PMID 28877994]; SEC23A (IntAct) [PMID 28877994]; SEC23B (IntAct) [PMID 28877994]; SEC23IP (BioGRID) [PMID 35831314]; SEC24C (IntAct) [PMID 28877994]; SEH1L (IntAct) [PMID 28877994]; SEMA7A (IntAct) [PMID 28877994]; SEPHS1 (IntAct) [PMID 28877994]; SEPTIN2 (IntAct) [PMID 28877994]; SEPTIN7 (IntAct) [PMID 28877994]; SERPINH1 (IntAct) [PMID 28877994]; SET (IntAct) [PMID 28877994]; SETD1A (IntAct) [PMID 28877994]; SF1 (IntAct) [PMID 28877994]; SFN (IntAct/BioGRID) [PMID 15778465, 36931259]; SFPQ (IntAct) [PMID 28877994]; SGF29 (IntAct/BioGRID) [PMID 26186194, 28514442, 28877994, 33961781]; SGTA (IntAct) [PMID 28877994]; SH3GL1 (IntAct) [PMID 28877994]; SH3KBP1 (IntAct) [PMID 28877994]; SHKBP1 (IntAct) [PMID 28877994]; SIPA1L3 (IntAct) [PMID 28877994]; SIRT7 (BioGRID) [PMID 22586326]; SLBP (IntAct) [PMID 28877994]; SLC38A10 (IntAct/BioGRID) [PMID 26496610].
KIF5B interacts with SLK (BioGRID) [PMID 35831314]; SMAD2 (IntAct) [PMID 20195357]; SMN1 (IntAct) [PMID 28877994]; SMN2 (IntAct) [PMID 28877994]; SMS (BioGRID) [PMID 35831314]; SMTN (IntAct) [PMID 28877994]; SMYD5 (BioGRID) [PMID 35831314]; SNAP23 (BioGRID/HPRD) [PMID 12475239]; SNAP25 (BioGRID/HPRD) [PMID 12475239]; SNCA (BioGRID) [PMID 36634849]; SNRNP70 (IntAct) [PMID 28877994]; SNW1 (IntAct) [PMID 28877994]; SNX9 (IntAct) [PMID 28877994]; SOD1 (IntAct/BioGRID) [PMID 29128334]; SORBS1 (IntAct) [PMID 28877994]; SORBS2 (IntAct) [PMID 28877994]; SPAG9 (BioGRID) [PMID 35831314]; SPART (IntAct/BioGRID) [PMID 19765186]; SPINT1 (IntAct) [PMID 28877994]; SPTAN1 (IntAct) [PMID 28877994]; SPTBN1 (IntAct) [PMID 28877994]; SQSTM1 (IntAct/BioGRID) [PMID 26496610, 28877994]; SRC (IntAct) [PMID 28877994]; SRP68 (BioGRID) [PMID 22939629]; SRRM2 (IntAct) [PMID 28877994].
KIF5B interacts with SRRT (IntAct) [PMID 28877994]; SSR1 (IntAct) [PMID 28877994]; ST13 (BioGRID) [PMID 35831314]; STAU1 (BioGRID) [PMID 23125841, 30948266]; STOML2 (IntAct) [PMID 28877994]; STON2 (IntAct) [PMID 28877994]; STRAP (BioGRID) [PMID 35831314]; STX1A (HPRD) [PMID 17611281]; SUMO2 (BioGRID) [PMID 32786267]; SYBU (HPRD) [PMID 16157705, 17611281]; SYCE1 (BioGRID) [PMID 33961781]; SYNE4 (IntAct/BioGRID) [PMID 26186194, 28514442, 33961781]; TACC2 (BioGRID) [PMID 35831314]; TAF1 (BIND) [PMID 12808131]; TAX1BP1 (IntAct/BioGRID) [PMID 25416956]; TFG (BioGRID) [PMID 35831314]; TGOLN2 (BioGRID) [PMID 35696571]; TIPARP (BioGRID) [PMID 35439318]; TNFRSF10D (IntAct) [PMID 17353931]; TP53 (BioGRID) [PMID 32807901]; TPM3 (BioGRID) [PMID 33961781]; TRAK1 (BIND/IntAct/BioGRID) [PMID 15644324, 24995978, 26496610]; TRAK2 (IntAct/BioGRID) [PMID 26186194, 28514442, 33961781]; TRIM16 (BioGRID) [PMID 35831314]; TRIM25 (BioGRID) [PMID 24399297, 29117863].
KIF5B interacts with TRIM26 (HPRD) [PMID 9624122]; TRIM28 (BioGRID) [PMID 29955894, 35831314]; TRIM33 (BioGRID) [PMID 35831314, 36261009]; TRIM67 (BioGRID) [PMID 36215168]; TRIP6 (IntAct/BioGRID) [PMID 26186194, 28514442, 33961781]; TSN (BioGRID) [PMID 35831314]; TSNAX (BioGRID) [PMID 35831314]; TUBA1A (IntAct/BioGRID) [PMID 26496610]; TWF1 (BioGRID) [PMID 22939629]; U2AF2 (BioGRID) [PMID 35831314]; UCHL5 (BioGRID) [PMID 35831314]; USP48 (BioGRID) [PMID 35831314]; USPL1 (IntAct/BioGRID) [PMID 19615732]; UVRAG (IntAct) [PMID 20562859]; VDAC1 (IntAct/BioGRID) [PMID 17353931]; VHL (IntAct) [PMID 17353931]; VIM (BioGRID) [PMID 35831314]; VIRMA (BioGRID) [PMID 29507755]; VPS52 (IntAct/BioGRID) [PMID 25416956]; WDR5 (BioGRID) [PMID 33022573]; XPR1 (IntAct/BioGRID) [PMID 26496610]; XRCC5 (BioGRID) [PMID 35831314]; YWHAB (IntAct/BioGRID/HPRD) [PMID 15324660, 17353931, 28514442, 33961781, 35271311, 35831314 and 1 more]; YWHAE (IntAct/BioGRID) [PMID 17979178, 35271311, 36931259]; YWHAG (IntAct/BioGRID/HPRD) [PMID 15324660, 17353931, 28514442, 33961781, 35271311, 36931259].
KIF5B interacts with YWHAH (IntAct/BioGRID) [PMID 11969417, 17979178, 28514442, 33961781, 35271311, 36931259]; YWHAQ (IntAct/BioGRID/HPRD) [PMID 15324660, 17353931, 28514442, 33961781, 35271311, 35831314 and 1 more]; YWHAZ (IntAct/BioGRID/HPRD) [PMID 15161933, 15324660, 17353931, 25266655, 28514442, 33961781 and 2 more]; ZBTB8A (IntAct/BioGRID) [PMID 25416956, 32296183]; ZBTB8B (BioGRID) [PMID 22939629]; ZDHHC5 (IntAct) [PMID 31402609]; ZNF598 (BioGRID) [PMID 28685749]; ZRANB1 (BioGRID) [PMID 35944360].
KIF5B is in a complex with PLEKHM2 (CORUM) [PMID 15905402]; ZFYVE27 (CORUM) [PMID 21976701].